Organism: Homo sapiens
Source: Harmonizome dataset HMDB Metabolites of Enzymes
Set type: metabolite
Association: protein-metabolite associations by manual literature curation
Measurement: association by literature curation

Genes (34):
- APOA1 (apolipoprotein A1)
- PNLIPRP1 (pancreatic lipase related protein 1)
- MOGAT2 (monoacylglycerol O-acyltransferase 2)
- CD36 (CD36 molecule (CD36 blood group))
- PLB1 (phospholipase B1)
- LPL (lipoprotein lipase)
- PNPLA4 (patatin like domain 4, phospholipase and triacylglycerol lipase)
- CES1 (carboxylesterase 1)
- APOA4 (apolipoprotein A4)
- LIPC (lipase C, hepatic type)
- CPT2 (carnitine palmitoyltransferase 2)
- MTTP (microsomal triglyceride transfer protein)
- CETP (cholesteryl ester transfer protein)
- CPT1A (carnitine palmitoyltransferase 1A)
- SLC27A1 (solute carrier family 27 member 1)
- LIPE (lipase E, hormone sensitive type)
- CPT1B (carnitine palmitoyltransferase 1B)
- P4HB (prolyl 4-hydroxylase subunit beta)
- MOGAT1 (monoacylglycerol O-acyltransferase 1)
- LIPG (lipase G, endothelial type)
- APOE (apolipoprotein E)
- PNPLA3 (patatin like domain 3, 1-acylglycerol-3-phosphate O-acyltransferase)
- APOC3 (apolipoprotein C3)
- APOA5 (apolipoprotein A5)
- LIPA (lipase A, lysosomal acid type)
- MOGAT3 (monoacylglycerol O-acyltransferase 3)
- LIPF (lipase F, gastric type)
- APOB (apolipoprotein B)
- DGAT1 (diacylglycerol O-acyltransferase 1)
- DGAT2 (diacylglycerol O-acyltransferase 2)
- PNLIPRP2 (pancreatic lipase related protein 2 (gene/pseudogene))
- MGLL (monoglyceride lipase)
- PNLIP (pancreatic lipase)
- CEL (carboxyl ester lipase)

Gene set: TG(22:1(13Z)/20:4(8Z,11Z,14Z,17Z)/20:4(8Z,11Z,14Z,17Z))
Link: http://www.hmdb.ca/metabolites/HMDB51845
